# acyl-CoA desaturase activity (GO:0016215)

Organism: Caenorhabditis elegans
Source: WormEnrichr library Coexpression Predicted GO Molecular Function 2018
Set type: genes predicted for the term from their co-expression with genes already linked to it

Genes (200):
abhd-3.1, abhd-3.2, abt-4, acl-12, acl-7, aco-2, acox-1.1, acox-1.4, acox-3, adh-1, ads-1, alh-1, alh-11, alh-12, alh-8, amt-1, aqp-1, argn-1, asm-2, asp-17, asp-2, asp-3, asp-4, asp-5, asp-6,
azin-1, B0303.11, bcat-1, bcmo-2, best-15, best-20, best-21, best-7, bre-3, C26B9.5, C31H5.6, cat-4, catp-3, ceeh-1, ceeh-2, cept-1, cest-1.1, cest-26, cgt-2, comt-4, cpl-1, cpna-1, cpr-1, cpr-3, cpr-4,
cpr-6, cpr-9, cpt-2, cpt-5, cpz-2, csq-1, ctl-2, ctsa-1.1, ctsa-1.2, cyp-33C3, cyp-33C7, cyp-33C9, cyp-34A2, cyp-34A5, cyp-34A8, cyp-34A9, cyp-35A2, D2030.2, dach-1, dhs-3, ech-7, elo-1, elo-2, elo-5, elo-6,
eppl-1, exc-15, F09G2.1, F11F1.1, F19C7.2, F25B5.3, F32H5.1, F35C8.5, F35F10.1, F56F10.1, fard-1, fat-2, fat-3, fat-4, fat-5, fat-6, fce-1, fshr-1, ftn-1, fut-1, gba-1, gba-4, gcp-2.1, gcst-1, ges-1,
glc-1, gldc-1, glna-1, glna-2, glt-1, gob-1, gpdh-2, gta-1, hex-1, hizr-1, hmit-1.3, hpd-1, hpo-8, inx-8, inx-9, ipgm-1, ipla-1, itr-1, K07E3.4, K12H4.7, kgb-2, lgc-32, lgmn-1, lipl-1, lipl-4,
lipl-5, ltah-1.2, mdh-1, mop-25.1, msi-1, mxl-3, nex-1, nex-3, nkb-3, nlp-40, oatr-1, obr-1, osm-11, pbo-4, pck-2, pcp-1, pept-2, pept-3, pgp-11, pgp-3, pmt-1, pmt-2, ppm-2, prel-3, pyk-2,
R07E3.1, R07E3.4, R08F11.1, R09F10.1, R11F4.1, rme-1, rps-14, rps-3, sek-4, sma-10, smd-1, smf-3, spl-1, spl-3, spp-1, spp-5, srp-6, sulp-2, sulp-7, swt-1, swt-6, T02G5.7, tbc-14, tbh-1, tdo-2,
tpi-1, tps-2, trak-1, twk-1, txt-11, ugt-17, ugt-41, ugt-44, upb-1, vglu-3, vha-6, Y105C5A.24, Y18D10A.23, Y32F6A.4, Y32F6A.5, Y40H7A.10, Y47G6A.5, Y4C6B.2, Y51B9A.9, Y70G10A.3, Y7A5A.1, Y9C9A.16, zipt-2.1, ZK1290.5, ZK550.6
